NBEA (Homo sapiens): relations recorded in curated interaction databases

NBEA interacts with AATK (IntAct/BioGRID) [PMID 35384245]; ABL1 (IntAct) [PMID 17474147]; ACE2 (BioGRID) [PMID 34709727]; AGAP3 (BioGRID) [PMID 33961781]; ALK (IntAct/BioGRID) [PMID 35384245]; ALOXE3 (IntAct/BioGRID) [PMID 28514442, 33961781]; ANPEP (BioGRID) [PMID 34709727]; ARF3 (BioGRID) [PMID 35844135]; ARL14 (BioGRID) [PMID 35844135]; ATG9A (BioGRID) [PMID 34369648]; BET1 (IntAct/BioGRID) [PMID 29568061]; BMPR2 (HPRD) [PMID 15188402]; CEP135 (IntAct) [PMID 35709258]; CLTA (BioGRID) [PMID 34079125]; CXADR (BioGRID) [PMID 34079125]; DENND6A (BioGRID) [PMID 34079125]; DIRAS3 (BioGRID) [PMID 34079125]; DLG3 (BioGRID) [PMID 33961781]; DSCR9 (IntAct) [PMID 35914814]; DTNBP1 (IntAct/BioGRID) [PMID 17043677]; EPHA7 (IntAct/BioGRID) [PMID 35384245]; EZR (BioGRID) [PMID 34079125]; FAM124A (BioGRID) [PMID 33961781]; FGFR1 (IntAct/BioGRID) [PMID 35384245]; FGFR4 (IntAct/BioGRID) [PMID 35384245].
NBEA interacts with FHIP2A (IntAct/BioGRID) [PMID 34882091]; FLT4 (IntAct/BioGRID) [PMID 35384245]; FOSL2 (IntAct/BioGRID) [PMID 26186194, 28514442, 33961781]; FYN (IntAct) [PMID 17474147]; GJA1 (BioGRID) [PMID 34079125]; IFITM1 (BioGRID) [PMID 34709727]; IFITM3 (BioGRID) [PMID 34709727]; IGFBP5 (BioGRID) [PMID 33961781]; LAMP1 (IntAct/BioGRID) [PMID 29568061]; LAMP2 (BioGRID) [PMID 34079125]; LAMP3 (BioGRID) [PMID 34079125]; LAMTOR1 (BioGRID) [PMID 34079125]; LTK (IntAct/BioGRID) [PMID 35384245]; MRPL21 (IntAct/BioGRID) [PMID 28514442, 33961781]; NAB2 (IntAct/BioGRID) [PMID 28514442]; NOTCH1 (IntAct/BioGRID) [PMID 23022380]; NR3C1 (BioGRID) [PMID 31182584]; NTRK1 (IntAct/BioGRID) [PMID 35384245]; NTRK3 (IntAct/BioGRID) [PMID 35384245]; OCLN (BioGRID) [PMID 34079125]; PFN1 (BioGRID) [PMID 34079125]; PIGR (BioGRID) [PMID 34638806]; PRKAR2A (HPRD) [PMID 11102458]; PRKAR2B (HPRD) [PMID 11102458]; PTPN11 (IntAct) [PMID 35384245].
NBEA interacts with PTPRH (IntAct/BioGRID) [PMID 27880917]; RAB11A (BioGRID) [PMID 34079125]; RAB2A (BioGRID) [PMID 34079125]; RAB4A (BioGRID) [PMID 34079125]; RAB7A (BioGRID) [PMID 34432599]; RAB9A (IntAct/BioGRID) [PMID 29568061, 34079125]; RBM48 (IntAct/BioGRID) [PMID 28514442, 33961781]; RD3 (IntAct/BioGRID) [PMID 26186194, 28514442, 33961781]; RDH8 (BioGRID) [PMID 33961781]; RGS12 (BioGRID) [PMID 33961781]; RHOB (BioGRID) [PMID 34079125]; RNF123 (BioGRID) [PMID 29676528]; SDC3 (BioGRID) [PMID 27880917]; SHC4 (IntAct/BioGRID) [PMID 28514442, 33961781]; SNCA (BioGRID) [PMID 36634849]; STRADB (IntAct/BioGRID) [PMID 28514442, 33961781]; STRN4 (IntAct/BioGRID/HPRD) [PMID 16169070]; STX6 (BioGRID) [PMID 34079125]; STX7 (BioGRID) [PMID 34079125]; STYK1 (IntAct/BioGRID) [PMID 35384245]; TFRC (BioGRID) [PMID 34709727]; TGOLN2 (IntAct/BioGRID) [PMID 29568061]; TMEM17 (IntAct/BioGRID) [PMID 26638075]; TMPRSS2 (BioGRID) [PMID 34709727]; TRIM67 (BioGRID) [PMID 36215168].
NBEA interacts with UNK (BioGRID) [PMID 29395067]; VCL (BIND) [PMID 15163412]; VCP (BioGRID) [PMID 23383273]; VIRMA (BioGRID) [PMID 29507755]; YJEFN3 (BioGRID) [PMID 33961781]; ZFPL1 (BioGRID) [PMID 34079125].